Gene set: TG(18:1(11Z)/18:3(6Z,9Z,12Z)/18:4(6Z,9Z,12Z,15Z))
Species: Homo sapiens
Database: Harmonizome dataset HMDB Metabolites of Enzymes
Link: http://www.hmdb.ca/metabolites/HMDB49423
Set type: metabolite
Association: protein-metabolite associations by manual literature curation
Measurement: association by literature curation

Genes (34):
- APOA1 (apolipoprotein A1)
- APOA4 (apolipoprotein A4)
- APOA5 (apolipoprotein A5)
- APOB (apolipoprotein B)
- APOC3 (apolipoprotein C3)
- APOE (apolipoprotein E)
- CD36 (CD36 molecule (CD36 blood group))
- CEL (carboxyl ester lipase)
- CES1 (carboxylesterase 1)
- CETP (cholesteryl ester transfer protein)
- CPT1A (carnitine palmitoyltransferase 1A)
- CPT1B (carnitine palmitoyltransferase 1B)
- CPT2 (carnitine palmitoyltransferase 2)
- DGAT1 (diacylglycerol O-acyltransferase 1)
- DGAT2 (diacylglycerol O-acyltransferase 2)
- LIPA (lipase A, lysosomal acid type)
- LIPC (lipase C, hepatic type)
- LIPE (lipase E, hormone sensitive type)
- LIPF (lipase F, gastric type)
- LIPG (lipase G, endothelial type)
- LPL (lipoprotein lipase)
- MGLL (monoglyceride lipase)
- MOGAT1 (monoacylglycerol O-acyltransferase 1)
- MOGAT2 (monoacylglycerol O-acyltransferase 2)
- MOGAT3 (monoacylglycerol O-acyltransferase 3)
- MTTP (microsomal triglyceride transfer protein)
- P4HB (prolyl 4-hydroxylase subunit beta)
- PLB1 (phospholipase B1)
- PNLIP (pancreatic lipase)
- PNLIPRP1 (pancreatic lipase related protein 1)
- PNLIPRP2 (pancreatic lipase related protein 2 (gene/pseudogene))
- PNPLA3 (patatin like domain 3, 1-acylglycerol-3-phosphate O-acyltransferase)
- PNPLA4 (patatin like domain 4, phospholipase and triacylglycerol lipase)
- SLC27A1 (solute carrier family 27 member 1)
